PMC3030591__F7
Homo sapiens, Harmonizome dataset PFOCR Pathway Figure Associations 2024

Comparative Transcriptomic Analysis of Uveal Melanoma and Normal Uveal Melanocyte (Pathway Figure Optical Character Recognition, )

Study: PMC3030591
Link: https://pfocr.wikipathways.org/figures/PMC3030591__F7.html
Set type: pathway
Association: protein-pathway associations extracted from figures in published literature
Measurement: association by literature curation

Genes (9):
- ATM (ATM serine/threonine kinase)
- ATR (ATR checkpoint kinase)
- BID (BH3 interacting domain death agonist)
- CASP3 (caspase 3)
- CDK2 (cyclin dependent kinase 2)
- FAS (Fas cell surface death receptor)
- GEM (GTP binding protein overexpressed in skeletal muscle)
- PIGS (phosphatidylinositol glycan anchor biosynthesis class S)
- PTEN (phosphatase and tensin homolog)
